Organism: Homo sapiens
Source: Harmonizome dataset Pathway Commons Protein-Protein Interactions
Set type: interacting protein
Association: protein-protein associations from low-throughput or high-throughput protein-protein interaction data
Measurement: association by data aggregation

Genes (2):
- NFASC (neurofascin)
- NRF1 (nuclear respiratory factor 1)

Gene set: SCN3B
sodium channel, voltage gated, type III beta subunit. Voltage-gated sodium channels are transmembrane glycoprotein complexes composed of a large alpha subunit and one or more regulatory beta subunits. They are responsible for the generation and propagation of action potentials in neurons and muscle. This gene encodes one member of the sodium channel beta subunit gene family, and influences the inactivation kinetics of the sodium channel. Two alternatively spliced variants, encoding the same protein, have been identified. [provided by RefSeq, Jul 2008] (NCBI Entrez Gene Database, 55800)
Link: http://www.ncbi.nlm.nih.gov/gene/55800
